microRNA set: GO0051384 response to glucocorticoid stimulus
Species: Rattus norvegicus
Database: miEAA, miRWalk GO mature

microRNAs (17):
rno-miR-208a-3p, rno-miR-27b-3p, rno-miR-27a-3p, rno-miR-322-5p, rno-miR-1-3p, rno-miR-206-3p, rno-miR-99a-5p, rno-miR-30a-3p, rno-miR-383-5p, rno-miR-23a-3p, rno-miR-320-3p, rno-miR-223-3p, rno-miR-99b-5p, rno-miR-100-5p, rno-miR-15a-5p, rno-miR-15b-5p, rno-miR-16-5p
